Organism: Saccharomyces cerevisiae S288C
Source: Alliance of Genome Resources disease annotations
Evidence codes: IEA electronic annotation

Associated genes (1):
- SHE4 (She4p): implicated via orthology, IEA based on UNC45B (Hsa)

Disease: myofibrillar myopathy 11
A myofibrillar myopathy that is characterized by onset of slowly progressive proximal muscle weakness in the first decade of life and that has material basis in homozygous or compound heterozygous mutation in the UNC45B gene on chromosome 17q11.
Identifier: DOID:0081338
Synonyms: congenital myopathy with eccentric cores; MFM11
Parent terms: is a myofibrillar myopathy
